Organism: Macaca mulatta
Source: Gene Ontology annotations
Aspect: molecular function
Evidence codes: IBA biological aspect of ancestor; IEA electronic annotation

Genes annotated directly (1):
- FAHD1: enables, IBA; IEA

GO term: acetylpyruvate hydrolase activity
Catalysis of the reaction: acetylpyruvate + H2O = acetate + H+ + pyruvate.
Identifier: GO:0018773
Parent terms: is a hydrolase activity, acting on carbon-carbon bonds, in ketonic substances
